MGI Mammalian Phenotype 2017
Organism: Mus musculus
Source: Enrichr
Each entry lists genes associated with a phenotype.

## MP:0008636 decreased circulating interleukin-18 level
Genes: Pycard, Il1r1, Casp4, Nlrp6, F2rl1, Il18

## MP:0008638 increased circulating interleukin-1 alpha level
Genes: Nfkbia, THUMPD3-AS1, Apex1

## MP:0008639 decreased circulating interleukin-1 alpha level
Genes: Il1a, Slc6a14, Tnf

## MP:0008647 increased circulating interleukin-12b level
Genes: Stat1, Il27, Pip4k2c, Igtp, Nfil3, Smpdl3b, Asah1

## MP:0008648 decreased circulating interleukin-12b level
Genes: Trpm2, Myd88, Nlrp3, Peli1, Ifit2, Ticam1

## MP:0008654 increased interleukin-1 alpha secretion
Genes: Mefv, Bpifa1, Mmp13, Clec4n

## MP:0008655 decreased interleukin-1 alpha secretion
Genes: Il33, Casp4, Cxcl5

## MP:0008656 abnormal interleukin-1 beta secretion
Genes: Nfkbib, Nlrp3, Gpr65

## MP:0008669 increased interleukin-12b secretion
Genes: Lgals3, Mefv, Tnip1, Nfil3, Cd200r1, Map3k8

## MP:0008691 decreased interleukin-23 secretion
Genes: Muc5b, Fastk, Fcer1g

## MP:0008698 abnormal interleukin-4 secretion
Genes: Il13, Fyn, Cd1d1

## MP:0008704 abnormal interleukin-6 secretion
Genes: Nfkbib, Il1b, Il6, Sh3bp2

## MP:0008712 decreased interleukin-9 secretion
Genes: Il17ra, Nfil3, Il17rb

## MP:0008727 enlarged heart right atrium
Genes: Sema3d, Pikfyve, Myo18b, Gata5, Tcf21, Prickle1, Klf3, Raf1

## MP:0008729 decreased memory B cell number
Genes: Ptprc, Jak3, Tlr4

## MP:0008731 abnormal hair shaft melanin granule morphology
Genes: Slc24a5, Zdhhc21, Liph, Mitf

## MP:0008736 micromelia
Genes: Col2a1, Cyp51, Npr2, Gdf5

## MP:0008737 abnormal spleen physiology
Genes: Lig1, Setd7, Sirt6, Slc40a1, Nfe2l2, Foxn1

## MP:0008743 decreased liver iron level
Genes: Ndfip2, Tmprss6, Slc11a2, Cybrd1, Slc31a1, Slc40a1, Fbxl5

## MP:0008754 abnormal T cell receptor V(D)J recombination
Genes: Cadm1, Lig4, Prkdc, Rag1

## MP:0008755 abnormal immunoglobulin V(D)J recombination
Genes: Prkdc, Tcf3, Rag1, Skp2

## MP:0008758 abnormal T cell receptor beta chain V(D)J recombination
Genes: Myc, Tcrb, Lig4, Prkdc, Rag1

## MP:0008760 abnormal immunoglobulin heavy chain V(D)J recombination
Genes: Polb, Pax5, Prkdc, Poll, Tcf3, Rag1

## MP:0008769 abnormal plasmacytoid dendritic cell physiology
Genes: Il21r, Pacsin1, Chi3l1, Tank, Cgas

## MP:0008779 abnormal maternal behavior
Genes: Dock7, Per2, Cux1, Gng8, Aplnr, Nos1, Plin2, Dscam

## MP:0008791 decreased NK cell degranulation
Genes: Gfi1, Rab27a, Stx11

## MP:0008801 abnormal erythroid progenitor cell morphology
Genes: Sp3, Kit, Nckap1l, Tal1, Runx1, Ikzf1, Osmr

## MP:0008818 abnormal interfrontal bone morphology
Genes: Pfas, Gsk3a, Gli3

## MP:0008822 decreased blood uric acid level
Genes: Cebpd, Dll1, Pitx3, Oit3

## MP:0008830 abnormal nucleolus morphology
Genes: Emg1, Polr1b, Rmp64

## MP:0008831 abnormal insulin-like growth factor I level
Genes: Ghrhr, Il1b, Mex3c, St3gal4

## MP:0008837 increased transforming growth factor level
Genes: Abcb4, Slpi, Itgb3, Dmd

## MP:0008838 decreased transforming growth factor level
Genes: Spon1, Adam17, Il1r1, Cd44

## MP:0008839 absent acrosome
Genes: Tmf1, Slc72a1, Gopc, Best1

## MP:0008845 abnormal paraventricular hypothalamic nucleus morphology
Genes: Arnt2, Tph2, Otp

## MP:0008846 abnormal supraoptic nucleus morphology
Genes: Arnt2, Avp, Otp

## MP:0008847 abnormal suprachiasmatic nucleus morphology
Genes: Tph2, Opn4, Rax

## MP:0008850 increased hemoglobin concentration distribution width
Genes: Add1, Kmt2e, Zfpm1, Hbb, Kcnn4, Ank1, Ahsp

## MP:0008854 bleb
Genes: Grip1, Fras1, Lmx1a, Fgfr1, Crim1, Frem1, Frem2, Gli3

## MP:0008856 fetal bleb
Genes: Fras1, Crim1, Frem2

